# GO0051345 positive regulation of hydrolase activity

Organism: Mus musculus
Source: miEAA, miRWalk GO mature

microRNAs (4):
mmu-miR-124-3p, mmu-miR-340-5p, mmu-miR-451a, mmu-miR-9-5p
